PMC7573881 F5
Homo sapiens, Enrichr library PFOCR Pathways 2023

Study: PMC7573881
Set type: genes read from a pathway figure of a published paper
Resource: https://pfocr.wikipathways.org/

Genes (14):
CCR5, CD4, CD8A, CXCR3, GATA3, GRB2, ICAM1, IFNG, IL27, RUNX3, SOCS1, SOCS3, STAT3, STAT4
